microRNA set: GO0009582 detection of abiotic stimulus
Species: Homo sapiens
Database: miEAA, miRWalk GO mature

microRNAs (11):
- hsa-miR-130a-3p
- hsa-miR-615-3p
- hsa-miR-877-3p
- hsa-miR-206
- hsa-miR-146a-5p
- hsa-miR-183-5p
- hsa-miR-324-5p
- hsa-miR-302a-3p
- hsa-miR-320a-3p
- hsa-miR-320b
- hsa-miR-484
